Gene list: r3 part of trigeminal transition zone
Species: Mus musculus
Database: Enrichr library Allen Brain Atlas
Set type: genes expressed above or below the brain average in a brain structure
Resource: http://www.brain-map.org/

Up-regulated or higher (301):
Itgb1bp2, Pcolce2, Spr, Pigh, Slc45a4, Trex2, Tmem132c, Fbln7, Tnfrsf13b, Colec10, Naalad2, Trpm2, Atp8b3, Thbs2, Mrpl37, Cops9, Zbbx, Taf3, Ulk1, B3galt5, Garin2, Spice1, ZNF449, Reep4, Adamtsl3,
Gsc, Pstpip2, Gjb5, Mthfd1l, Trabd, Hccs, Cblc, Ctnnal1, Sarm1, Cyb5r2, Fermt3, Scrt1, Tmem238, Prps2, Adamts15, Syt3, Kank4, Plcd4, P2ry2, Lmbrd1, Scamp1, Haus3, Cpm, Bcl7b, St6galnac4,
Cxcl12, Lrp2bp, Ufd1, Rabl2, Thoc1, M6pr, Fzd9, Mtap, Renbp, Cgrrf1, Osbpl6, Glrx, Pcyt1b, Mtrex, Tnfsf13b, Gemin7, Nit1, Zc3hc1, Zfp296, P2rx6, Mtf2, Fkbp10, Eif1ad, Zfp654, Kctd10,
Blvra, Ubxn2a, Tuft1, Best2, ZNF454, Hapln1, Tbx15, Krt26, Ivd, Nr1i3, Ywhaq, F9, Pstk, Mipol1, Itga3, Taf4b, Cr1l, Dffa, Tsc22d2, Sdf2, Rnaseh2b, Phospho1, C1ORF116, Bcas1, Tyw1,
Foxi3, Fmo5, Dusp12, Zmat1, Zc3h12c, Slc39a14, Kcnip1, Ap1m1, Jmy, Atg5, Mms22l, Mrap2, Ak8, Mrps2, Armc6, Ano7, Tspo2, Kcnq4, Nacc2, Itga2, Slc36a4, Eaf1, Cgnl1, Bnc2, Ankrd16,
Phox2b, Psmd5, Pgls, Surf2, Rhobtb1, Serpine1, Tmem216, Cdca7, Orai3, Pcdhgb5, Zzz3, Hspb2, Nsun3, Actbl2, Dpys, Slc10a7, Abcc10, Eci2, Gtpbp10, Ankib1, Coasy, Zbtb11, Vipr2, Tlx1, Frat2,
Ufm1, Pwwp3a, Sanbr, Dnlz, Pthlh, Med4, Fcamr, Cpvl, Hmgxb4, Gp1ba, Elmod3, Myo10, Slc6a4, Chchd7, Erich1, Lsg1, Pfn3, Pum1, Emid1, Srpra, Ncoa7, Samd4, Megf11, Daxx, Usp25,
Itga9, Brs3, Kazald1, Arfgef2, Pax8, Clec4a2, Khk, Fcer1a, Fnta, Ptpmt1, Cited1, Atp1a4, Mrpl47, Iqcf5, Actrt2, Tsen15, N4bp2, C19ORF10, Adcy4, Taf6l, Gen1, Tekt4, Cast, Baz2b, Traf3ip3,
Slc38a9, Adamts14, Myadml2, Tbc1d15, Rnase6, Kcnj13, Lipa, Lman2, Apoc2, Rftn2, ZNF566, Pde12, C19ORF25, Siglec1, Atp5mf, Phtf1, Cfap263, Sla2, Hbp1, Ramac, Glud1, Pkn3, Fbxo40, Ccr3, C5ar1,
Dok7, Triap1, Nup42, Nek4, Esyt1, Snrnp48, Sun5, Evi2a, Pms2, Cfap53, Fbxo24, Tmem207, Card9, H1f6, Mfsd2b, Ints2, Dcaf10, Cdc25a, Dmrt3, Fbn2, Pals1, Asb17, Kcnk15, Ggh, Fchsd2,
CST9L, Vash2, Asah2, Ppp1r3f, Rbak, Cep290, Snrnp25, Nol9, Zmym1, Faf1, SERHL2, Paqr4, Idua, Rrp36, Gsr, Tlr7, Pemt, Pigz, Lmod2, Parva, C2cd3, Brcc3, Gcsh, Nectin4, Hhatl,
Odad3, Tal2, Ift70b, Cst8, B4galnt3, Gpaa1, Mbnl1, Noto, Pi4k2a, Cryba2, Coq6, Mafb, S100a3, Nhlrc3, Rnase11, C2cd2, Dad1, Prpf4, Arhgap9, Tgfbrap1, Polg2, Dpp4, Hgsnat, Robo1, Rhbdd3,
Ruvbl1

Down-regulated or lower (300):
Sim1 C17ORF104 Tmtc3 Opn3 Ebi3 Serp2 Rcn1 Gria1 Tmem164 Ctrc Pou5f1 Mcfd2 Yipf5 Dusp2 Tspan31 Postn C10ORF128 Nubp2 Stoml3 Irx1 Rbm4b Btbd16 Pkd1l2 Igfals Tmem229a
Fancb Nprl3 Srd5a2 Scn3b Tnfsf18 Gnrh1 Cpne2 Tmem200a C1ORF115 Slc39a6 Mmp21 Fcgr2b Ppef1 Nudt6 Myo15a Tgfb1 Ugt1a1 Pcsk4 LOC101929327 Lcn10 Zdhhc22 Oxgr1 Cpne7 Tmem179b Agbl1
Nrk Nfkbil1 Nod2 Ak4 Tdp1 C2ORF81 Alpk3 Cpsf6 Tnfsf4 Irf8 Gtf3a Cldn4 Cadm2 Pdcd1 D2hgdh Usp50 Drd1 Abca12 Pdyn Psmb10 Lrrc52 Cbll1 C6ORF15 Nek8 Grxcr2
Hsf2 Ctla4 Lcn6 ZNF790 Gucy1b1 Actl7b Slc26a7 Qprt Lhfpl1 Itgae CLEC18B Rpl30 ZNF286A Ccdc97 Tfap2d Morn1 Zfp354a Tmem47 Slc25a35 Cyyr1 Epsti1 Or56a3 Cfap251 Syce3 Slc35d1
Rc3h1 Trp73 Zdhhc11 Tom1 Hoxb1 Pdzrn4 Myh13 Pcdhga2 Kcna4 Unc5d Cdca4 Or4m1 C10ORF71 Magt1 Zdhhc12 Cby1 Srd5a1 Nrarp Rpl3l Hspa12b Smc1b Tbc1d21 Stat4 Xkr5 Lars2
ZNF25 Mn1 OR1S1 Themis Kif2c Cdc42ep4 Pfn4 Casp2 Fam76a Trim27 Adgrf1 Clcnkb Garin1b Gstm1 Ccdc180 Or10q1 CSHL1 Trim8 Arl15 Dedd2 B3galt4 C4ORF36 Mdfi Card6 Rd3
Syce1 Aspm Tube1 Rgsl1 C14ORF119 Sec61b Tbx3 Csnk2a2 Zfp711 C1ORF50 Snap29 Cdc6 Slc44a5 Commd2 Tlcd2 STRA13 Sestd1 Tpsg1 Zfp36l2 Tmem107 Klhdc8b Tmem38a Fxyd1 Tmem236 Tspan10
Hpcal4 Klf6 Adgrv1 Tnfrsf8 Cideb Gli1 Slc22a15 Gemin4 Mrgprg Igsf8 Fads2 Or5a1 Alg9 Cel Csta1 C16ORF78 Cpne8 Serpinb7 Actn2 Slc30a1 Pgk2 Cabp5 Eef1b2 Tfap2c Dapp1
Brip1 Sephs1 Ehhadh Thsd4 Cyp17a1 Fsd1l Tssc4 Ablim3 Mycbp Bpifb2 C2cd4a Serpinb11 Ankrd1 Col8a1 Boll Grn Nlrp12 P2rx2 Ldha Sap30bp TAS2R16 Fam161a Ifne Tmem95 Nt5dc3
Cbx7 Fam181b Npas2 Spint2 Umod Cxcr4 Tcp11l2 Rnf2 Tdg Cgref1 Tsga13 Gpr179 Mtch1 Dram1 Lrrc8d Rgl3 C1qtnf2 Il16 Aicda Tapbpl Fbxw4 Poglut2 Lrrc15 Wdr86 Flrt1
Il20ra Spef1 Gldc Ptprn2 Vangl2 Eif4enif1 Slc1a3 Morn5 Ltbp1 Alox12 Sh2d1a Tmem119 Shisa2 Arsj Tspan15 Cacna2d4 Spn Slc2a13 Ripply2 Mzf1 Avpr2 Pcca Foxp4 Bex4 Hyal1
Suclg2 Enc1 Taf12 Nlrc5 Toe1 Rhbdl1 Zfp36 Il4ra Prph2 RSPH3 Dcc Abcb4 Ccnd1 Col25a1 Slc1a7 Steap3 Pkp4 Dao Cpa1 Igfbp1 Omp Pkd1l3 Vsig8 Pmepa1 Gpr142
